interleukin-1 receptor binding
Bos taurus, Gene Ontology annotations

Binding to an interleukin-1 receptor.

Identifier: GO:0005149
Parent terms: is a cytokine receptor binding; is a growth factor receptor binding
Aspect: molecular function
Evidence codes: IEA electronic annotation; ISS sequence or structural similarity

Genes annotated directly (1):
- TRIP6 (thyroid hormone receptor interactor 6): enables, ISS; IEA

Genes annotated directly: enables, IEA (11):
IL36B, IL1RN, IL1A, IL36G, IL1B, TLR9, IL38, IL36A, IL37, IRAK4, IL36RN
